# increased protein localization to euchromatin

Organism: Schizosaccharomyces pombe
Source: PomBase single-locus phenotype annotations

A cell phenotype observed in the vegetative growth phase of the life cycle in which the localization of a protein to euchromatin is increased.

Genes whose perturbation gives this phenotype (1):
- clr3 (class 2 histone deacetylase Clr3): clr3delta (deletion, transcript expression level) PMID:29618061

Identifier: FYPO:0007279
Synonyms: increased protein localisation to euchromatin; increased protein localization to euchromatin during vegetative growth
Parent terms: is a abnormal protein localization to chromatin during vegetative growth
